Haloferax sp. Q22: curated Gene Ontology annotations
Source: UniProt-GOA
Evidence codes: IDA direct assay

cell-cell fusion (biological process, GO:0140253)
- fsx1 (Fusexin 1): involved in, IDA PMID:35794124
